Chorioamnionitis
Homo sapiens, Harmonizome dataset HuGE Navigator Gene-Phenotype Associations

A placenta disease that is an inflammation of the fetal membranes (amnion and chorion) due to a bacterial infection. (Human Disease Ontology, DOID_0050697)

Set type: phenotype
Association: gene-phenotype associations by automated GWAS curation
Measurement: genetic association by text-mining

Genes (190):
ACE, ADRB2, AGT, AGTR1, ANG, ANGPT2, APOA1, APOB, APOC3, APOE, AQP2, CCL2, CCR2, CD14, CD55, CETP, COL1A1, COL1A2, COL3A1, COL4A1, COL4A2, COL4A3, COL4A4, COL4A5, COL4A6,
COL5A1, COL5A2, CRHR1, CRHR2, CSF1, CSF2, CSF3, CXCL8, CXCR1, CXCR2, CYP1A1, DEFA5, DEFB1, DLAT, EDN1, ELN, ESR1, ESR2, F12, F13A1, F13B, F2, F3, F5, F7,
FABP2, FGB, FGF1, FGF2, FGF4, FLT1, FLT4, FN1, GJA4, GJB2, GNB3, GP1BA, GSTT1, HLA-E, HLA-G, HPGD, HSPG2, HTR2A, IFNGR1, IFNGR2, IGF1, IGF1R, IGF2, IGF2R, IL10,
IL10RA, IL12A, IL12B, IL12RB1, IL12RB2, IL13RA2, IL18, IL18BP, IL1A, IL1B, IL1R1, IL1R2, IL1RAPL1, IL1RN, IL2, IL2RA, IL3, IL3RA, IL4, IL4R, IL5, IL5RA, IL6, IL6R, IL9,
IL9R, IRS1, ITGB3, LEP, LIPC, LPA, LPL, LTA, LTF, LYZ, MBL2, MGP, MIF, MMP1, MMP10, MMP11, MMP12, MMP13, MMP14, MMP15, MMP16, MMP17, MMP19, MMP2, MMP3,
MMP7, MMP8, MMP9, MTHFR, NFKB1, NOD2, NOS2, NOS3, NPPA, NPR1, NPY, OXTR, PAFAH1B1, PDGFB, PDGFC, PECAM1, PGF, PIGF, PLAT, PLAU, PLAUR, PON1, PPARA, PPARG, PROC,
PROS1, PTGER1, PTGER2, PTGER3, PTGER4, PTGS1, PTGS2, REN, SELE, SELP, SERPINC1, SERPINE1, SOD3, SPARC, TAP1, TBXAS1, TGFB1, THBD, THBS1, THBS4, THPO, TIMP1, TIMP2, TLR1, TLR2,
TLR3, TLR4, TLR5, TLR6, TLR9, TNF, TNFRSF1A, TNFRSF1B, TNR, VCAN, VEGFA, VEGFB, VEGFC, VEGFD, VWF
